Organism: Homo sapiens
Source: Harmonizome dataset GeneSigDB Published Gene Signatures
Set type: PubMedID
Association: gene-PubMedID associations by PubMedID of publication reporting gene signature
Measurement: association by data aggregation

Genes (61):
- ACKR4 (atypical chemokine receptor 4)
- AIF1 (allograft inflammatory factor 1)
- C1QTNF7 (C1q and TNF related 7)
- CALCB (calcitonin related polypeptide beta)
- CCL4 (C-C motif chemokine ligand 4)
- CCR2 (C-C motif chemokine receptor 2)
- CD177 (CD177 molecule)
- CD19 (CD19 molecule)
- CD274 (CD274 molecule)
- CD37 (CD37 molecule)
- CD38 (CD38 molecule)
- CD48 (CD48 molecule)
- CD52 (CD52 molecule)
- CD53 (CD53 molecule)
- CD69 (CD69 molecule)
- CD83 (CD83 molecule)
- CD8B (CD8 subunit beta)
- CKLF (chemokine like factor)
- CLEC10A (C-type lectin domain containing 10A)
- CLEC14A (C-type lectin domain containing 14A)
- CLEC1A (C-type lectin domain family 1 member A)
- CLEC4D (C-type lectin domain family 4 member D)
- CLTC (clathrin heavy chain)
- CMTM3 (CKLF like MARVEL transmembrane domain containing 3)
- CMTM7 (CKLF like MARVEL transmembrane domain containing 7)
- CMTM8 (CKLF like MARVEL transmembrane domain containing 8)
- CR1L (complement C3b/C4b receptor 1 like)
- CRP (C-reactive protein)
- CXCL12 (C-X-C motif chemokine ligand 12)
- CXCL14 (C-X-C motif chemokine ligand 14)
- CXCL5 (C-X-C motif chemokine ligand 5)
- FCRLA (Fc receptor like A)
- HLA-DMB (major histocompatibility complex, class II, DM beta)
- HLA-DOA (major histocompatibility complex, class II, DO alpha)
- HLA-DRB5 (major histocompatibility complex, class II, DR beta 5)
- IL10RB (interleukin 10 receptor subunit beta)
- IL12A (interleukin 12A)
- IL15 (interleukin 15)
- IL1B (interleukin 1 beta)
- IL2RG (interleukin 2 receptor subunit gamma)
- IL36A (interleukin 36 alpha)
- ITK (IL2 inducible T cell kinase)
- KBTBD8 (kelch repeat and BTB domain containing 8)
- LCK (LCK proto-oncogene, Src family tyrosine kinase)
- LGALS12 (galectin 12)
- LRRC14 (leucine rich repeat containing 14)
- LST1 (leukocyte specific transcript 1)
- LY86 (lymphocyte antigen 86)
- MRC2 (mannose receptor C-type 2)
- NCF1 (neutrophil cytosolic factor 1)
- NCF4 (neutrophil cytosolic factor 4)
- PLIN3 (perilipin 3)
- PPBP (pro-platelet basic protein)
- PYCARD (PYD and CARD domain containing)
- RAMP2 (receptor activity modifying protein 2)
- TLR1 (toll like receptor 1)
- TLR3 (toll like receptor 3)
- TLR4 (toll like receptor 4)
- TNFRSF19 (TNF receptor superfamily member 19)
- TRAT1 (T cell receptor associated transmembrane adaptor 1)
- TREML2 (triggering receptor expressed on myeloid cells like 2)

Gene list: 19286929-SuppTable2l
Study: PMID:19286929
Link: http://genesigdb.org/genesigdb/signaturedetail.jsp?signatureId=19286929-SuppTable2l
